Compound: PHA-680632
Species: Homo sapiens
Database: Probes & Drugs

Targets (6):
- AURKA (aurora kinase A): biochemical pActivity 8.36; cellular pActivity 7.57
- AURKB (aurora kinase B): biochemical pActivity 6.87; cellular pActivity 6.87
- AURKC (aurora kinase C): biochemical pActivity 6.92; cellular pActivity 6.92
- FLT3 (fms related receptor tyrosine kinase 3): biochemical pActivity 6.41
- LIMK1 (LIM domain kinase 1): biochemical pActivity 6.32
- LIMK2 (LIM domain kinase 2): biochemical pActivity 5.1
